# SHORT STATURE WITH MICROCEPHALY AND DISTINCTIVE FACIES

Organism: Rattus norvegicus
Source: Rat Genome Database disease ontology annotations
Evidence codes: ISO sequence orthology

Genes annotated directly (1):
- Cript (CXXC repeat containing interactor of PDZ3 domain): ISO from OMIM; ISO from ClinVar PMID:28492532

Identifier: DOID:9004904
Synonyms: CRIPT-RELATED DISORDER; ROTHMUND-THOMSON SYNDROME TYPE 3; ROTHMUND-THOMSON SYNDROME, TYPE 3
Parent terms: is a microcephaly; is a Facies; is a Dwarfism
